secondary metabolic process
Bos taurus, Gene Ontology annotations

The chemical reactions and pathways resulting in many of the chemical changes of compounds that are not necessarily required for growth and maintenance of cells, and are often unique to a taxon. In multicellular organisms secondary metabolism is generally carried out in specific cell types, and may be useful for the organism as a whole. In unicellular organisms, secondary metabolism is often used for the production of antibiotics or for the utilization and acquisition of unusual nutrients.

Identifier: GO:0019748
Synonyms: secondary metabolism; secondary metabolite metabolic process; secondary metabolite metabolism
Parent terms: is a metabolic process
Child terms with annotated genes: melanin metabolic process (6); siderophore metabolic process (1); toxin metabolic process (6); polyketide metabolic process (6); secondary metabolite biosynthetic process (8)
Aspect: biological process
Evidence codes: IBA biological aspect of ancestor

Genes annotated directly (1):
- ACMSD (aminocarboxymuconate semialdehyde decarboxylase): involved in, IBA

Further genes annotated to more specific terms (19):
- FMO2 (flavin containing dimethylaniline monoxygenase 2)
- ARL1 (ADP ribosylation factor like GTPase 1)
- AKR1A1 (aldo-keto reductase family 1 member A1)
- TYRP1 (tyrosinase related protein 1)
- CBR4 (carbonyl reductase 4)
- DCT (dopachrome tautomerase)
- MC1R (melanocortin 1 receptor)
- TRPC1 (transient receptor potential cation channel subfamily C member 1)
- CYP1A1 (cytochrome P450 family 1 subfamily A member 1)
- CYP1A2 (cytochrome P450 family 1 subfamily A member 2)
- CYP1B1 (cytochrome P450 family 1 subfamily B member 1)
- 20ALPHA-HSD (placental and ovary 20alpha hydroxysteroid dehydrogenase protein)
- LOC132342107 (dihydrodiol dehydrogenase 3-like)
- CYP2W1 (cytochrome P450 family 2 subfamily W member 1)
- ASIP (agouti signaling protein)
- AKR1C4 (aldo-keto reductase family 1, member C4 (chlordecone reductase; 3-alpha hydroxysteroid dehydrogenase, type I; dihydrodiol dehydrogenase 4))
- BDH2 (3-hydroxybutyrate dehydrogenase 2)
- LOC506594 (prostaglandin F synthase 1-like)
- TYR (tyrosinase)
